Transcription factor: Lhx6 (LIM homeobox protein 6)
Species: Mus musculus
Database: TFLink, small- and large-scale evidence

Targets (1315):
1500011B03Rik, 2010109A12Rik, 4930550C14Rik, 4930558K02Rik, 4933424G06Rik, 5730522E02Rik, A430033K04Rik, AA474408, Aagab, Aasdh, Abat, Abcd3, Abce1, Abraxas1, Abtb3, Acaca, Acat2, Acbd4, Acbd5, Aco2, Acp6, Actg1, Actr1b, Adam19, Adam23,
Adam9, Adamts3, Adarb2, Adnp, Adprh, Aebp2, Agbl5, Agfg2, Agl, Ago1, Ago2, Agpat5, Ahcyl1, Aifm2, Ak2, Akip1, Akt2, Alad, Aldh16a1, Alg10, Alkbh7, Alyref, Ambn, Anapc10, Anapc11,
Anapc16, Angpt4, Ankra2, Ankrd17, Ankrd46, Anks6, Antxr1, Anxa2, Ap5m1, Ap5z1, Apba1, Apc, Arhgap12, Arhgap21, Arhgap24, Arhgap31, Arhgef12, Arhgef26, Arhgef7, Arid4a, Arl15, Arl4c, Arl5a, Armcx4, Arpc5,
Arrdc3, Asb1, Asb6, Asb9, Asf1b, Ash2l, Aste1, Asxl2, Ate1, Atf3, Atf6, Atg4b, Atl3, Atosb, Atp5mc2, Atp6ap1, Atp6v0a2, Atp6v1g2, Atpaf1, Atxn1l, Atxn7, Atxn7l2, AU040320, AU041133, Auh,
Aup1, Auts2, Avil, Avpi1, Axin2, Azin1, B3galt6, B4galt2, B9d2, Babam2, Bach1, Bahcc1, Bahd1, Barhl1, BC051142, Bcas2, Bckdhb, Birc2, Birc5, Blnk, Bloc1s3, Bmf, Bmp2k, Bod1l, Brd10,
Brme1, Brms1, Btaf1, Btbd18, Btbd6, Btf3l4, Bud23, Bzw1, C1qbp, Ca9, Caap1, Cacng2, Cacybp, Cadm1, Calcrl, Calm1, Calm2, Calm3, Camk2n1, Camkk2, Camta1, Capza2, Caskin2, Casp8ap2, Cast,
Casz1, Cat, Cbarp, Cbfb, Cbx2, Cbx5, Cc2d1a, Ccar1, Ccdc167, Ccdc18, Ccdc59, Ccdc85c, Ccdc88a, Ccnd2, Ccne1, Ccng2, Ccni, Ccnk, Cd2ap, Cd2bp2, Cd59b, Cdc123, Cdc16, Cdc34, Cdc40,
Cdc42, Cdc5l, Cdc6, Cdca2, Cdca5, Cdh24, Cdk5rap1, Cdkl3, Cdkn1c, Cdkn2aip, Cdnf, Cdyl2, Cenpc1, Cenpk, Cenpl, Cenpt, Cep170, Cep295, Cep41, Cep55, Cep57, Cetn2, Cfap184, Cfap20, Cfap410,
Chchd4, Chd2, Chd4, Chd9, Chmp3, Ciart, Cilk1, Cisd2, Clcn3, Clcn7, Cmtm6, Cnbp, Cndp2, Cnot12, Cnot3, Cntn4, Coch, Cog5, Col3a1, Cope, Cops4, Cpsf6, Crlf3, Csde1, Cstf2t,
Ctbp2, Ctnna3, Ctnnb1, Ctnnd1, Ctu2, Cul4a, Cyb561a3, Cyb5a, Cyp2j9, Cyp51, Cyrib, D630036H23Rik, D930048N14Rik, Dars2, Dazap1, Dcdc2a, Dclk2, Dcp2, Dcun1d5, Ddr2, Ddx39b, Ddx49, Ddx51, Deaf1, Dek,
Denr, Depdc1b, Derl2, Dgkz, Dhps, Dhrs13, Dhx36, Dhx8, Dicer1, Dip2b, Dipk1a, Disp1, Dixdc1, Dlgap4, Dlx1, Dmac1, Dmtf1, Dnajb5, Dnajc13, Dnajc30, Dnali1, Dnase1l2, Dnpep, Dnttip1, Dock4,
Dock9, Dolpp1, Dph7, Dpysl2, Drap1, Dscc1, Dsel, Dtd1, Dus4l, Dusp18, Dusp22, Dusp23, Dusp7, Dynll1, Dyrk1a, Dysf, E130114P18Rik, E4f1, Eaf2, Ebf1, Ecd, Ece1, Eef1a1, Eef1e1, Egr1,
Eif3l, Eif4a1, Eif4e, Eif4g1, Eif5a2, Elapor1, Elavl2, Elf3, Enoph1, Enpp2, Entpd7, Ephb1, Epn1, Epo, Erbb2, Erbin, Ercc6, Ergic2, Erlin2, Erp29, Esrrg, Esyt2, Etfa, Etv5, Exoc5,
Exosc4, Eya3, Ezh2, Faap20, Fads1, Faf1, Fam110b, Fam149b, Fam178b, Fam204a, Fau, Fbxl5, Fbxo11, Fbxo24, Fbxo25, Fbxo36, Fbxo38, Fbxo42, Fbxw2, Fbxw7, Fgf4, Fgfr2, Fhod3, Fis1, Fiz1,
Fkbp1a, Fli1, Flna, Flot1, Fmc1, Fmn1, Fmnl3, Fnip1, Fnip2, Foxa3, Foxc2, Foxf1, Foxg1, Frem1, Frmd5, Fsbp, Fut8, Fv1, Fzd4, G430095P16Rik, G6pc3, Gab2, Gabpb2, Gad1, Gan,
Gar1, Gas2, Gata3os, Gatad2b, Gba2, Gbx1, Gen1, Get1, Get4, Gfra1, Gga3, Ginm1, Gins3, Gipc1, Glce, Gli1, Glipr2, Glt8d2, Gm10549, Gm10644, Gm20390, Gm20422, Gm20695, Gm29427, Gm42791,
Gm43720, Gm5113, Gm5464, Gm5475, Gm6658, Gm9922, Gm9958, Gmeb2, Gnas, Gnb2, Gng7, Gnl3l, Golga1, Golgb1, Gorab, Gorasp2, Gpatch2, Gpatch8, Gpc2, Gpcpd1, Gpr176, Gpr180, Gps2, Gramd1b, Gsk3b,
Gstt1, Gtf2e1, Gtf2i, H1f2, H1f4, H2-M3, H2ac11, H2ac13, H2ac18, H2ac22, H2ac23, H2ac4, H2ac6, H2ac7, H2ac8, H2aj, H2bc14, H2bc4, H2bc9, H3-3a, H3c2, H4c1, Hace1, Haus5, Hbp1,
Hccs, Hcfc1, Hdac4, Hdac5, Hdgf, Hdgfl2, Heca, Hepacam2, Herc3, Hexim2, Hif1an, Hip1, Hist1h2ap, Hmg20b, Hmga1, Hmga2, Hmgb3, Hmgxb3, Hmmr, Hnrnpa1, Hnrnpa2b1, Hnrnpdl, Hnrnpf, Hnrnph1, Hnrnpll,
Hnrnpu, Hoxa7, Hoxa9, Hoxc5, Hoxc9, Hspa14, Hspa4, Hspa8, Hspb6, Htra2, Hykk, Ido2, Ier5, Ier5l, Ift88, Igf1r, Igf2bp1, Igf2bp3, Igfbp4, Ighmbp2, Il6st, Ilf2, Ilf3, Imp4, Inpp5f,
Ints6l, Ippk, Iqcg, Iqch, Irak2, Irf2bp2, Irf8, Iscu, Isoc2a, Ist1, Itpk1, Itpripl2, Ivd, Jagn1, Kat2a, Kat6a, Kat6b, Kat7, Katna1, Katnal2, Kcnab2, Kcnc3, Kcnk2, Kctd15, Kctd7,
Kctd9, Kdm3a, Khdc4, Khdrbs1, Kif18a, Kif7, Kifc5b, Klc2, Klf11, Klf3, Klhdc10, Klhdc2, Klhdc8b, Klhl12, Klhl29, Kmt5a, Kpna3, Kpnb1, Kras, Krcc1, Ksr1, Kxd1, L3mbtl2, Lamp1, Lancl1,
Lars1, Lclat1, Lcmt2, Lcorl, Ldb1, Ldb2, Leng8, Leprot, Lgr5, Lingo2, Lipa, Litaf, Lix1l, Lman1, Lmna, Lmo7, Lrch4, Lrig2, Lrp12, Lrrc17, Lrrc58, Lrrc59, Lrrc75a, Lss, Luc7l2,
Luzp1, Lypd9, Lyrm2, Lyrm7, Mab21l1, Maf, Mafa, Mafg, Maged1, Magi2, Magohb, Man2c1, Map3k3, Map4k4, Map9, Mapda, Mapk1ip1l, Marchf11, Marcks, Mars2, Mbd3, Mbip, Mccc1, Mcl1, Mcm10,
Mcm3, Mdc1, Med13, Med13l, Med18, Med19, Med24, Med26, Med9, Mef2a, Mei4, Meis2, Men1, Metap1, Metap1d, Mettl15, Mettl17, Mettl25, Mettl4, Mex3c, Mfap2, Mfsd11, Mgat2, Mgat4b, Micos10,
Micu2, Mid1, Miip, Mis12, Mlh3, Mllt1, Mllt10, Mllt3, Mmgt2, Mms19, Mmut, Mn1, Mocs1, Morc2a, Morc3, Morn4, Mpnd, Mre11a, Mrpl1, Mrpl17, Mrpl2, Mrpl21, Mrpl45, Mrpl49, Mrpl9,
Mrps12, Mrps15, Mrps18b, Mrps27, Mrps7, Msh2, Msh4, Msi2, Mtf1, Mthfd1, Mtmr6, Mtnd2, Mtres1, Mus81, Mvb12a, Mybbp1a, Myh14, Myo1b, N4bp3, Naa15, Naa35, Naa40, Naa60, Nadk2, Nans,
Nap1l4, Nap1l5, Narf, Nars1, Nbn, Ncapg2, Ncdn, Ncor2, Ndor1, Ndrg4, Ndufa10, Ndufa13, Ndufa6, Ndufb5, Ndufs7, Nebl, Nedd4, Negr1, Nelfa, Nemp1, Nfat5, Nfib, Nfkb1, Nfkbib, Nfkbil1,
Nfxl1, Nfya, Nicn1, Nid2, Nipa2, Nipbl, Nipsnap2, Nktr, Nmbr, Nme1, Nnt, Noc4l, Nol11, Nol6, Nolc1, Nos1, Npas2, Nphp4, Nprl3, Nr2e1, Nr2f1, Nras, Nrep, Nrn1, Nsdhl,
Nsrp1, Nt5m, Nudcd2, Nudt5, Nup133, Nup153, Nup54, Nxpe3, Oard1, Odad3, Ogt, Ormdl3, Os9, Osbp, Osbpl1a, Osbpl5, Oser1, Otub2, Otud5, Otx1, Pacrgl, Paics, Paip2b, Palld, Pals1,
Pank4, Pard6b, Parp11, Patz1, Pax5, Pbx2, Pbx3, Pcca, Pcid2, Pcm1, Pcmtd1, Pcolce2, Pcsk4, Pdcd2, Pde10a, Pde4d, Pdgfra, Pdia4, Pdik1l, Pdk3, Pdzrn3, Pepd, Per1, Pfas, Pfkfb2,
Pfkl, Pgap2, Pgbd5, Pgd, Phc3, Phf5a, Phtf2, Phyhipl, Pigc, Pigp, Pigs, Pih1d1, Pik3ip1, Pinlyp, Pip4p2, Pkia, Pkn2, Pknox1, Plbd2, Plekha4, Plekhg3, Plk2, Plpp1, Plscr3, Plscr4,
Plxdc1, Pmm2, Pmpcb, Pnpla8, Poglut1, Pole, Polr1a, Polr1b, Polr1f, Polr2g, Polr2i, Polr2j, Polr2m, Pom121l2, Pop5, Pou2f1, Pou3f3, Ppat, Ppig, Ppil4, Ppm1b, Ppm1e, Ppm1k, Ppp1r10, Ppp1r15a,
Ppp1r15b, Ppp2r2d, Ppp4r3a, Pprc1, Ppwd1, Prdm4, Prdm6, Prdx6, Preb, Prkar1a, Prkcsh, Prkrip1, Procr, Proser3, Prpf18, Prpf38b, Prr14, Prr7, Prrc2a, Prss36, Prss48, Psen2, Psmb2, Psmb3, Psmd5,
Psme3ip1, Ptbp3, Ptcd2, Ptcd3, Ptch1, Ptf1a, Ptov1, Ptp4a1, Ptp4a2, Ptpa, Ptprs, Ptprz1, Pts, Pum3, Pxdn, Pxmp2, Pycr1, Pygo2, Pyroxd1, Rab14, Rab3gap2, Rab40c, Rab4b, Rab5if, Rabggtb,
Rabl3, Rack1, Rad51, Rad51ap2, Rad51b, Rad9b, Raf1, Rala, Ran, Ranbp9, Rap2a, Rapgef2, Rapgefl1, Rara, Rbl1, Rbm15b, Rbm22, Rbm25, Rbm26, Rbm4b, Rbm5, Rbm8a, Rcc1, Rccd1, Rdh11,
Reep6, Retreg3, Rev3l, Rft1, Rfx3, Rfx7, Rgl1, Rgp1, Rgs22, Rgs9, Rhbdd2, Rhoa, Rhobtb3, Rhou, Ribc1, Rictor, Ripor2, Rmnd5a, Rnaseh2a, Rnaseh2b, Rnf103, Rnf130, Rnf149, Rnf166, Rnf185,
Rnf26, Rnf34, Rnf38, Rnf7, Rnpc3, Ro60, Rpa1, Rpa3, Rpl10a, Rpl13, Rpl18, Rpl27, Rpl31, Rpl35a, Rpl36a, Rplp0, Rpn2, Rps2, Rps29, Rps5, Rps6ka2, Rragc, Rrm1, Rrp36, Rsl1d1,
Rspry1, Rubcn, Rwdd2a, Rxrg, Ryk, Sacm1l, Sacs, Safb, Safb2, Samd13, Samd4, Samtor, Sap25, Sap30, Sars2, Sart3, Satl1, Saysd1, Scfd2, Scrib, Sdf4, Sdhaf2, Sec13, Sec23ip, Sec61a1,
Secisbp2, Sel1l, Sema3a, Sema4g, Sema6d, Serbp1, Serinc5, Sertad1, Set, Setd3, Sf3b2, Sfrp2, Sgcd, Sgo2b, Sh3bp4, Shb, Shcbp1l, Shox2, Sim2, Sinhcaf, Sirt2, Siva1, Six2, Ska1, Slc11a2,
Slc22a17, Slc22a23, Slc25a22, Slc25a28, Slc25a38, Slc30a9, Slc38a2, Slc43a2, Slc44a3, Slc52a2, Slc6a16, Slc6a6, Slc72a1, Slc7a6, Slf2, Slmap, Slx4ip, Smad6, Smap1, Smarcc2, Smarce1, Smc1a, Smc6, Smchd1, Smcr8,
Smdt1, Smg5, Smim10l1, Smim13, Smpd4, Smurf2, Smyd4, Snf8, Snip1, Snn, Snx12, Snx15, Snx18, Sostdc1, Sowahb, Sox4, Sox9, Sp3, Spag1, Spata17, Sphk2, Spin1, Spink10, Srd5a3, Srebf2,
Srf, Srp9, Srsf1, Srsf10, Srsf2, Ss18, Ss18l2, Ssbp1, Ssbp4, Ssu72, St13, St6gal2, Stag1, Stag3, Stard4, Stard5, Stau2, Stk25, Stk33, Strn4, Stx5a, Stxbp6, Sucla2, Sumo2, Supt4a,
Svbp, Svep1, Sympk, Synm, Syvn1, Tada1, Tada2a, Tada2b, Taf5l, Tanc2, Tatdn2, Tbc1d31, Tbc1d32, Tbk1, Tbl1xr1, Tbr1, Tceanc2, Tcf12, Tcf7l2, Tcta, Tdrd3, Tead2, Tecpr1, Tecr, Tecta,
Tedc1, Tekt1, Tenm3, Tenm4, Tent2, Tent4a, Tent4b, Terf1, Tesk2, Tex14, Tfg, Tfrc, Tgfbr3, Thap1, Thoc1, Thumpd1, Ticrr, Tigd3, Timeless, Timm10, Tle1, Tle4, Tle6, Tlx2, Tm2d2,
Tm7sf3, Tmbim4, Tmc6, Tmco6, Tmed1, Tmed2, Tmed5, Tmem100, Tmem11, Tmem116, Tmem120b, Tmem132c, Tmem135, Tmem167b, Tmem18, Tmem183a, Tmem19, Tmem203, Tmem230, Tmem259, Tmem41b, Tmem43, Tmem44, Tmem59, Tmem79,
Tmem80, Tmem94, Tmtc2, Tmub2, Tmx2, Tnks2, Tnrc18, Tnrc6b, Tob1, Top2a, Top2b, Top3a, Tor1aip2, Tpd52, Tpi1, Tpst2, Tra2a, Trappc14, Trappc6a, Trib2, Trim11, Trim34a, Trim35, Trim36, Trim59,
Trip12, Trip6, Trir, Trpc4ap, Tsc22d1, Tsen54, Tshz2, Tsku, Tsnax, Tspyl2, Ttc3, Ttc9c, Ttll8, Tubb3, Tubb5, Tubg1, Tut1, Twf1, Txn1, Txndc12, Txnip, Txnl1, Tzmp1, Uba1, Ubac1,
Ubald2, Ube2b, Ube2c, Ube2d3, Ube2e2, Ube2f, Ube2m, Ube2r2, Ube2s, Ubl3, Ubtd1, Ubxn7, Ufl1, Umad1, Uqcc3, Uqcc5, Urb2, Urm1, Usp32, Usp35, Usp42, Usp47, Usp9x, Utp14a, Utp15,
Uvrag, Vdac3, Vegfa, Vgll4, Virma, Vma22, Vps16, Vps18, Vps26a, Vps29, Vps36, Vps50, Vrk3, Vta1, Wasf1, Washc2, Washc4, Wbp1, Wdr1, Wdr44, Wdr45b, Wdr6, Wdr83, Wfdc3, Wfikkn2,
Wtip, Wwc2, Xiap, Xpnpep3, Xrcc1, Xrn1, Xylt2, Yes1, Yjefn3, Ypel1, Ypel3, Ypel5, Ywhae, Ywhaq, Ywhaz, Zbed3, Zbtb18, Zbtb24, Zc3h15, Zcchc2, Zdhhc4, Zdhhc5, Zfas1, Zfhx4, Zfp1006,
Zfp105, Zfp120, Zfp143, Zfp146, Zfp277, Zfp280c, Zfp280d, Zfp292, Zfp362, Zfp39, Zfp422, Zfp444, Zfp451, Zfp473, Zfp513, Zfp521, Zfp524, Zfp532, Zfp560, Zfp57, Zfp597, Zfp655, Zfp692, Zfp799, Zfp827,
Zfp846, Zfp866, Zfp91, Zfp935, Zfp963, Zfp974, Zfpl1, Zfpm1, Zfyve26, Zfyve9, Zmym5, Zmym6, Zmynd11, Znfx1, Zzz3
